POU3F1 (POU class 3 homeobox 1)
Homo sapiens, ChEA3 tissue library, brain

Content: genes co-expressed with the factor in samples of this tissue

Co-expressed genes (300):
OR5H6 SMARCA5 IGFL3 RLN2 PPP2R2A ADRA2A FXR1 KRT8P32 TCL1B BNIP3P11 FAT1P1 RAB5B TRPC6 TIPARP RPSAP74 ARHGAP40 MTMR9LP PSMC1P8 RLN1 NOVA2 HNRNPA1P74 PABPC1L2B LZTS1 AC103564.6 BROX
TUBB2B ZFTA ELAVL3 GPC2 RP11-226L15.1 MAP6 ELP1 INA CELF3 C2orf68 AC021016.7 RHOU EBF1 TBL1Y BMS1P16 CCNB1IP1P3 EFNA2 SMPD3 TFAP2A TUBB3 PRPS2 RNF26 AC125232.1 BRD1 TFAP2B
ZSWIM4 AC108059.1 SBK1 BORCS6 RPS6P25 IL20RB CRMP1 PCOLCE2 JPT1 PCBP4 DCC RTN2 NHLH1 PLXNA3 RP11-9E13.4 EBF3 DDX53 IGFBPL1 REM2 TAGLN3 TMSB10 INSM1 DLL3 RP11-341D18.2 IGLON5
PLXNA1 NKAIN1 DPYSL3 PCGF3 CD24 CCNI FGF18 STMN2 GLRX LHX5 RP11-163O19.16 PLPPR3 SMARCA4 TMEM169 RP11-522B15.6 RPL7AP23 GDAP1L1 PTPRS ADAMTS7 EFNA3 PHF21B JARID2 ST13P13 SNRNP200 DPYSL5
MAST2 MLLT11 MAGED4 FSCN1 EPB41 RBP1 ONECUT2 MMP15 AFAP1 NTRK1 KCNH2 RTN4RL2 POU2F2 GATA5 ACTG1 SHC2 RAX FNTAP1 CLK2P1 GMIP EEF2 DUSP4 CDKN1C RGMB CSNK1E
DPYSL4 CRACD CNTFR MADCAM1 SCRT2 KDM6B OSBPL9P1 WDTC1 DUSP10 KLHL35 SLC49A3 GRIN2D RBFOX2 PKDCC NCKAP5L RP11-697E2.12 FBLL1 UBXN1 MARCKSL1 SPPL3 STMN4 CSAG3 METTL8P1 LHX1 NKAIN4
PRELID3BP10 DBN1 GPR156 BASP1 SEMA3F AFDN HOXC6 CELSR3 RGS8 MEIS3 HMGN2P6 EPHB3 NCAM1 PPP1R18 RPL7P7 MIDN MATCAP1 CACNA1H EVL CKS1BP7 NSG1 GREB1L KIF21B RPS4XP20 TLCD3B
GPR173 ARHGAP33 BBLN TMEFF1 LIN28A POLR1H PTMS DDAH2 CYTH2 MN1 SEPTIN3 FNDC5 BACH2 SSBP3 C1QL4 WAS RNASEH1P1 NECTIN1 L1CAM HS6ST1 WIZ FAM171A2 SEMA6C SLC25A29 SH2D3C
ARK2C CACNG4 LDB1 AC092651.1 RP11-89K10.2 HOXA5 TTYH3 XKR7 CRABP1 PELI3 MAGED4B SF3A2 NMD3P1 FARSBP1 FBXO34 CLCN5 RALGDS FBXL19 LBH CBX8 PBX1 SAXO1 KCNN1 CFL1 ZSCAN1
DUSP8P1 NREP RP11-514P8.7 UBE2QL1 USP32 KLHL42 DUSP8 ST8SIA2 GTF2I ATP11A XAGE2 GNG2 ACAT1 KLHL23 APC2 CMIP MAP2K1P1 ROBO3 TUBB SMARCB1 AC019097.7 RCOR2 ADGRG1 TP53I11 JUP
C2orf69 BAG6 CNTN2 INSYN2A ZMIZ1 LINGO1 CERK NGFR MUC21 UCP3 RP11-953B20.2 RP11-62H7.3 CDH24 AL022578.1 CELSR2 UNCX PCGF2 BCL7A ISLR2 NIPSNAP1 TMEM33 PCSK4 NEUROD4 NUMBL DRD2
TEN1-CDK3 RP11-350O14.18 TRNAU1AP HOXA3 MEX3A JAM3 KMT5C ABCA7 RPL34P34 CNIH2 CTC-539A10.7 IER5L EN1 GPR45 SPSB4 TPM3P8 LRRC4B TRIOBP IGSF3 RP11-973N13.5 SLC36A2 GRAMD1A DISP3 MVD MAPKAPK2
